Disease: developmental and epileptic encephalopathy 51
Species: Rattus norvegicus
Database: Alliance of Genome Resources disease annotations
Description: A developmental and epileptic encephalopathy characterized by onset of intractable seizures and hypotonia in the first days or weeks of life and severely delayed psychomotor development that has material basis in homozygous or compound heterozygous mutation in the MDH2 gene on chromosome 7q11.
Identifier: DOID:0080433
Synonyms: DEE51; early infantile epileptic encephalopathy 51; EIEE51
Parent terms: is a early infantile epileptic encephalopathy; is a autosomal recessive disease; is a developmental and epileptic encephalopathy
Evidence codes: IEA electronic annotation

Associated genes (1):
- Mdh2 (malate dehydrogenase 2): implicated via orthology, IEA based on MDH1 (Sce), MDH2 (Hsa)
